GOBP_SECRETION
Mus musculus, MSigDB 2026.2.Mm, GO biological process

secretion

Exact source: GO:0046903

Members (1192):
Lypd10 Slc26a7 Lrrk2 Trp73 Lhcgr Snx10 Cacna1i Npy5r Ppard Hc Comt Rab12 Ica1 Gnaq Chrna4 Chmp2a Rfx6 Syt4 Mrgprb2 Xlr4a Lin7c Zbed6 Runx1 Prl7a1 Agtr1a
Pnoc Kpna4 Mef2c Ppfia3 Or51e2 Cntf Vamp9 Sncg Cask Il13 Nr4a3 Cops5 Rab9 Pink1 Bsg Anxa5 Cd300a Tbc1d1 Prkn Tcf7l2 Rimbp2 Scn11a Grm2 Tmed2 Mir130a
C1qtnf3 Cd160 Mafa Syt10 Proca1 Fbxo45 Prl7c1 Nr0b2 Washc1 Lyst Apold1 Csn3 Ppara Stxbp5 Abcc8 Cadps2 Fgfr4 Map1lc3b Ang4 Kcnb1 Akap5 Adora1 Btk Tnfrsf11a Slc51a
Stc1 Crhbp Adtrp Rab27b Cbln4 Gpld1 Rab10 Itgb2l Scamp4 Ntrk2 Lin7a Atp2b2 Mtnr1b Slc25a12 Tmem167 Sacm1l Exoc1 Anxa1 Edn3 Ccr1 Agr2 Il1rapl1 Ednra Inha Cel
Sdf4 Eqtn Prl2a1 Ighe Slc12a2 Avpr1b Tifab Ptges Hnf4a Ucn Rap1gds1 Kcnc4 Gprc6a Exoc3l4 Ap1s1 Htr1b Rap1a Ptger1 Slc26a6 Xlr4b Tmem167b Foxd1 Abcc2 Cacna1e Cd84
Vegfa Atp5pf Ep300 Syn3 Gab2 Pdzd11 Eipr1 Rbm4 Ang5 Pla2g2f Ghsr Nherf1 Tacr2 Bdkrb2 Zbtb7b Rac1 Kcnk16 Nlgn1 Hrh3 Svbp Syt12 Il11 Smad2 Copa Ucn2
Rab11fip5 Aprt Rab3c Syt8 Pla2g10 Gck Chrm1 Pparg Fgfr1 Unc13a Ccnd1 Syt5 Aqp9 Npr3 Ace Snapin Clock Rab11a Hcrt Plcd1 Pafah1b1 Adcyap1 Syt3 Grik5 Hrh2
Il13ra2 Scamp3 Myrip Golph3l Cbarp Snord33 Mup3 Oprm1 Epb41l1 Gpat4 Wnk3 Cry2 C1qtnf5 Syt9 Pcsk6 Stx2 Slc4a8 Prl2c5 Abcb1b Axl Trpm2 Rhbdd3 Vps4b Tspan18 Myb
Dio2 Prkaca Drd3 Fmr1 Slc18a1 Abcb1a Dvl1 Ifng Ppfia2 Cckbr Tmem79 Ube2q1 Cplx2 Rcn3 Egfr Tiam1 Tmem184a Hnf1b Osm Sybu Mup5 Efna5 Prl8a9 Aqp1 Retn
Rab21 Fes Prepl Midn Inhba Gip Oxt Mapk9 Trpm5 Ccr1l1 Vgf Milr1 Calm2 Exoc4 Crhr2 Dnm1l Fam3d Rhbdd1 Cplx4 Pla2g4f Dgat1 Slc1a5 Septin4 Sytl3 Uggt1
Hmox1 Pim3 Rap1b Madd Vps41 Pla2g1b Il6 Gusb Rab11b Homer2 Prl Osbpl2 Tvp23b Gpx5 P2rx7 Oc90 Kcnc3 Kcnq3 Mrgprb1 Mup2 Foxb1 Sri Tm7sf3 Cklf Porcn
Entpd1 Ica1l Htr4 Nkx6-1 Gja1 Galr1 Spi1 Rapgef4 Htr1a Tyro3 Eng Npff Abca12 Mc4r Atp7b Foxl2 Prl7a2 Xdh Dph3 Vps4a Rph3al Oga Rala Sytl4 Htr1d
Kcnk2 Apoe Rims2 Mup4 Aacs Il4ra Kcnq2 Tcp11 Comp Fgr Erc2 Xbp1 Mrgpre Hip1r Arl8b Slc38a3 Wnk4 Epha5 C1qtnf1 Otof Fgf7 Syt17 Adora3 Steap3 Apbb3
P3h1 Slc51b Socs2 Syt6 S100a10 Tfap2b Usf2 Clasp1 Tpcn2 Crhr1 Nos1 Furin Ptpn11 Dgki Ano1 Scamp2 Cpb2 Smpd3 Mmp7 Slc6a3 Arfgef2 Rfx3 Nr1h2 Scamp5 Pfkfb1
Tff2 Cyp4f15 Abcg1 Nmu Ap1b1 Cplx1 Git1 Tgm2 Sytl5 Avpr1a Tmem181a Hcar2 Syt15 Kalrn Grm5 Nf1 Cpt1a Itgam Bloc1s6 Raf1 Pla2g2c Pla2r1 Myo5a Hmga2 Adam9
Creb1 Rab7 Cdk5 Doc2a Fosl2 Rasl10b Camp Itsn1 Cckar Ildr1 Pmch Cacna1d Prkca Erbb4 Slc2a2 Gata1 Prkcg Acvr2b Rab11fip3 Rab31 Capn10 Piwil4 Map2k6 Htr2c Cdk16
Hap1 Cacna1b Atg5 Syngr3 Syn2 Ces1e Tacr3 Smcr8 Kcnj8 Mup11 Corin Myh10 Gnai1 Bmal1 Mcu Kcna2 Exoc8 Gpr158 Dpysl2 Nckap1l Nagpa Rab5a Dtnbp1 Myom1 Snx4
Oxtr Prl5a1 Ins2 F2r Maob Exoc6 Sct Tsg101 Snap47 Rab3d Pcsk1 Tgs1 Abat Rhbdf1 Afap1 P2rx1 Grm8 Tango2 Exoc3l Tunar Prl7d1 Vip Stk39 Nr3c1 Pyy
Adig Wls Ces1g Slc8b1 Nkx3-1 Cyp27b1 Psmd9 P2ry2 Cd177 Anxa3 Lypd11 Gsdmd Filip1l Hmga1 Neurod1 Cd38 Egf Srcin1 Git2 Ncoa1 Gdpd2 Tnf Ang Stx19 Cplane2
Mttp Exoc3 Wipf3 Camk2a Notch1 Stxbp3 Rims4 Snca Pdpk1 Htr2a Stx4a Pfkm Tgfb3 Baiap3 Ces1f Rab8a Ttn Hps1 Rab3a Nisch Lmf1 Nmur2 Slc4a9 Nkd2 Vps18
Lrp1 Glul Kcnq1 Mia3 Erc1 Slc4a5 Nr4a1 Tmf1 Rims1 Pak1 Pld2 Slc6a1 Rab40b Tardbp Npsr1 Washc5 Kiss1r Slc25a22 Tac1 Nmur1 Isl1 Acvr2a Trim72 Gnas Exph5
Pofut2 Ghrh Ywhaz Scnn1b Prlr Sphk2 Med1 Stx1a Wdr41 Sergef Cyp51 Gja5 Scrn1 Mon1a Napa Dnajc1 Exoc3l2 Nlrp3 Stx11 Arhgef7 Coro1a Muc2 Nrxn1 Adcy5 Agxt
Prkcb Cyba Cyp19a1 Prl8a8 Unc13c Pclo Bcr Clcf1 Nucb2 Map4k4 Atp9a Trem2 Cldn2 Prf1 Syngr2 Kctd9 Slc18a3 Acsl3 Foxa2 Edn1 Tnfaip2 Pdcd6ip Cacng4 Chrnb2 Pfkfb2
C2cd2l Pomc Kcnk9 Ptger4 Prl3d1 Ecrg4 Sco1 Drd2 Bcl2l1 Nrg1 Gcg Srebf1 Nme1 Asic1 Glp1r Rab44 Per2 Snap91 Zfp384 Sstr4 Rasef Trpc1 Adam8 Spp1 Stat5b
Nnat Hcfc1 Tnfrsf1a Vps35 Mfsd8 Snord34 Myc Apba1 Trarg1 Sv2a Stx1b Ahi1 Nkx2-3 Gpr68 Csn2 Sec24a Cacna2d1 Pikfyve Rtn4 Cacna1g Uts2 Igf1 Hmgn3 Glrx Mpc2
Myo5b Gipc1 Kcnn4 Ly6e Syt1 Tfr2 P2ry12 Nr1h3 Pnpla8 Fkbp1b Kif5b Cdo1 Ccn2 Apln C9orf72 Gipr Vamp8 Enpp1 Alox12b Slc22a16 Il12a Slc16a2 Itgb2 Nlgn2 Vps13a
Sirt4 Erp29 Ghrl Sirt1 Fbln5 Cnr1 Myo6 Pde1c Rab25 Ppp3ca Steap2 Prl6a1 Slc30a8 Nos2 Lif Grik1 Trim9 Vegfc Gpr119 Best1 Kdm5b Ins1 Syp Pla2g5 Slc29a1
Rhbdf2 Park7 Stx17 Abcb11 Mif Niban2 Brsk1 Nmb Snap29 Pla2g6 Septin5 Myo1g Brsk2 Foxf1 Ffar3 Wnt7a Tspo Ighm Adra2c Ghrhr Cyp2j5 Gnptab Umod Pard6a Abcc4
Doc2g Kit Crlf1 Hmgcr M6pr Snord35a Drd4 Pde4c Zfp469 Vsnl1 Nfkbiz Pdx1 Prl2c1 Il12b Ap1m2 Sdc1 Pofut4 Pde3b Hadh Stxbp5l Cxcl12 D6Wsu163e Pask Syngr1 B3glct
Pianp Grm7 Ankrd1 Ric1 Stxbp2 Plek Calm1 Gm28040 Tgfb2 Rbp4 Adora2b Slc16a1 Ccn3 Trpa1 Frmd4a Serp1 Hdac1 Edn2 Serpine2 Rab3b Cavin1 Hk2 Vamp2 Ptgs1 Unc13d
Tacr1 Inhbb Orai1 Ffar1 F2rl1 Mir410 Exoc7 Trh Npy Krt20 Gdf9 Hyal3 Slc30a1 Olfm2 Agt Prkce Gabbr1 Prl3b1 Sdc4 Micu3 Pla2g3 Fshb Prl2c3 Abr Il10ra
Ppp1r9a Trpm4 Myo18a Prss12 Fshr Erbb3 Eny2 Neo1 Cacna1h Kmo Pde8b Chrm3 Cacna1a Vamp1 Sox4 Sirt6 Bmp2 Rab34 Ccl8 Ptges2 Pnkd Tlr4 Ier3ip1 Calm3 Csf2
Uqcc2 Pofut3 Oprk1 Nkg7 Syk Src Mertk Il4 Pax8 Snord32a Cbln1 Fcer1a Prkd1 Ppt1 Trpv4 Gpr39 Htt Mlxipl Kcnj11 Ptgs2 Grp Cacnb4 Rph3a Foxo1 Arf6
Rab14 Syt13 Rsad2 Fcgr4 Arfip1 Osbp Fgg Slc9b2 Ucp2 Ntsr1 Slc22a4 Ada Ptger3 Mctp2 Gper1 Spx Trpv6 Fbxl20 Gata2 Hfe Stat5a Rest Arhgap17 Cacna1c mt-Co2
Syt11 Csn1s1 Hnf1a Oprl1 Adcy8 Tlr2 Prickle1 Ceacam1 Rab8b Efr3a Gpr27 Fgf23 Lrrc8a Sv2c Fam3a Chuk Slc16a10 Creb3l1 Cga Sox11 Abcc3 Syt2 P2ry4 Mc5r Doc2b
Prl2b1 Sidt2 Slc18a2 Oas2 Eif2ak3 Grxcr1 Stam Srrm3 Acsl4 Ednrb Mmp13 Chrm5 Mia2 Adra2a Tprg1l Gpr15lg Il1a Mrgprx2 Ifnb1 Sdcbp Il1rn Cartpt Uprt Sel1l Rptor
Pck2 Ucn3 Rab15 Pla2g4a Nr1d1 Nrxn2 Sytl2 Car2 Idua Sptbn2 Lepr S100a9 Chrna3 Syn1 Fto Clstn3 Gal Rab1a Sytl1 Npvf Trpc4 Sstr5 Ncoa6 Ncs1 Ptafr
Snf8 Gnao1 Gcgr Anxa2 Klf7 Mctp1 Mfn2 Cwh43 Ppp3cb Clasp2 Chd7 Mir200a Prl3d2 Idh2 Exoc5 Golph3 Aqp4 Tmem63a Lep Arrb1 Kcnh1 Adora2a Kcnma1 Sycn Cyb5r4
Pla2g12b Lin7b Rabgef1 Chrna6 Fabp1 Mup1 Ltbp4 Tmed10 Ngf Gpr151 Blk Pcp4 Cplx3 Gnaz Pla2g2d Cadps Lamp1 Nek7 Sucnr1 Pou5f1 Cmtm6 Slc44a4 Stard10 Tango6 Syngr4
Fzd4 Ccr2 Alox5 Sirt3 Arfgap3 Kcnj6 Cbl Glud1 Aqp5 Prkcq Rufy4 Slc9a4 Cry1 C1qtnf12 Ptprn2 Stxbp4 Agtr2 Braf Fgb Dab2 Selenom Cav1 Myh9 Synj1 Pick1
Ffar4 Stxbp1 Sv2b Myo1f Ptpmt1 Npy1r Jagn1 Neurl1a Psap Hgs Rgcc Pfkl S100a8 Hif1a Tspoap1 Oxct1 Exoc2 Rab13 Apbb1 Unc13b Trappc11 Htr6 Tbx3 Ccl5 Bglap
Prrt2 Prkg1 Ap1g1 Cck Ndufaf2 Tgfb1 Pla2g2e Pi4k2a Ms4a2 Exoc6b Rims3 Npy2r Myt1 Ptprn Mical1 Lgi3 Bmp6 Ptpn23 Pfn2 Aqp8 Cpe Chrna7 Bloc1s3 Sncaip Tmem63b
Vamp3 Ang2 Gnai2 Rasgrp1 Tnfsf11 Lyn Rac2 Gata3 Stx3 Tmem132a Nsf Cd2ap Tnfrsf1b Rab27a Slc38a2 Ildr2 Mip Rab2b Avp Prl7b1 Celsr2 Il1b Nadk Birc5 Abcb4
Becn1 Tmem38b Bdnf Car9 Sdhd Jak2 Tmem258 Slc6a9 Cspg5 Selenot Aimp1 Chga Lgals9 Pram1 Scg5 Prl4a1 Lrp5 Scamp1 Acvr1c Fcgr3 Ggcx Irs1 Traf3ip2 Kcnk1 Abca1
Rab37 Septin1 Fgf10 Prl2c2 Cad Ppia Igfbp3 Siglech Nlrp6 Atg7 Nr1h4 Irs2 Cdk5r2 Cela2a Gnat1 Tcirg1 Slc6a4 G6pc2 Aldoa Crh Rab40c Casr Ppid Snap25 Rab26
Fga Snap23 Trpv1 Washc3 Adam17 Fam3b Bglap2 Nell2 Caps2 Il10 Fcer1g Syt7 Nlrp5 Bad P2ry1 Dynll1 Tph1 Casp1 Smad4 Ffar2 Neurog1 Clnk Wnk1 Grk2 Rab11fip1
Ptger2 Cd200 Negr1 Acacb A1cf Rab3gap1 Rplp0 Arf1 Reln Ccdc186 Vdr Adipoq Slc32a1 Ap2b1 Rab33b Napb Sphk1 P2rx2 Ensa Ren1 Atp13a2 Pla2g12a Nrxn3 Zp3 Ces1a
Grin2b Atp2a2 Snx19 Hps6 Ang6 Camk2n1 Pex5l Prl3c1 Htr7 Cd74 Lgals3 Rab11fip2 Guca2b Prl8a6 Mtnr1a Tac4 Ccl3
